Disease: progressive familial intrahepatic cholestasis
Species: Homo sapiens
Database: GenCC gene-disease validity submissions
Identifier: MONDO:0015762

Genes (3):
- PLEC (plectin): moderate (autosomal recessive, PanelApp Australia) PMID:39168815
- ABCB11 (ATP binding cassette subfamily B member 11): strong (autosomal recessive, PanelApp Australia) PMID:9806540 PMID:11172067
- ATP8B1 (ATPase phospholipid transporting 8B1): strong (autosomal recessive, PanelApp Australia) PMID:9500542 PMID:15239083
